Organism: Caenorhabditis elegans
Source: Alliance of Genome Resources curated wild-type expression (part 13 of 18)
Further genes annotated only to more specific terms: 1231

Genes expressed here, continued:
- mir-237: (adult Ce, RT-PCR) PMID:23599497; (L3 larva Ce, northern) PMID:16217741; 14 more
- let-711: (adult Ce, northern) PMID:23843623; (adult Ce, RNA in situ) PMID:16854972; 2 more
- Y41D4B.25: (L4 larva Ce, northern) PMID:11679671; (L3 larva Ce, northern) PMID:11679671; 1 more
- C54D10.10 (BPTI/Kunitz inhibitor domain-containing protein): (larva Ce, in situ reporter) PMID:15338614; (adult Ce, in situ reporter) PMID:15338614
- aex-2 (G-protein coupled receptor aex-2): (L1 larva Ce, RNA in situ) PMID:7581456; (adult Ce, RNA in situ) PMID:7581456; 3 more
- mir-797: (L2 larva Ce, in situ reporter) PMID:18981266; (fully-elongated embryo Ce, in situ reporter) PMID:18981266; 3 more
- pmt-1: (L4 larva Ce, in situ reporter) PMID:21389045; (L3 larva Ce, in situ reporter) PMID:21389045; 4 more
- sdz-26: (blastula embryo Ce, in situ reporter) PMID:15581881
- ric-8 (Chaperone ric-8;Synembryn;Synembryn-A): (Nematoda Life Stage, immunohistochemistry) PMID:15498497; (Nematoda Life Stage, immunohistochemistry) PMID:15479639; 5 more
- smf-2 (NRAMP-like transporter smf-2): (L3 larva Ce, in situ reporter) PMID:19924247; (adult Ce, in situ reporter) PMID:19924247; 5 more
- tctn-1 (Tectonic domain-containing protein): (Nematoda Life Stage, in situ reporter) PMID:26540106
- tebp-1: (Nematoda Life Stage, expression assay) PMID:33476260
- pod-2: (adult Ce, in situ reporter) PMID:15338614; (larva Ce, in situ reporter) PMID:15338614
- mtl-1: (all stages Ce, in situ reporter) PMID:8428932
- rplp-0: (larva Ce, in situ reporter) PMID:15338614; (adult Ce, in situ reporter) PMID:15338614
- ceh-51: (enclosing embryo Ce, in situ reporter) PMID:17244357; (bean embryo Ce, in situ reporter) PMID:17244357; 5 more
- emr-1: (larva Ce, in situ reporter) PMID:15338614; (Nematoda Life Stage, immunohistochemistry) PMID:11870211; 7 more
- max-2: (Nematoda Life Stage, in situ reporter) PMID:16049479; (embryo Ce, in situ reporter) PMID:17050621; 5 more
- C50D2.2: (larva Ce, in situ reporter) PMID:15338614; (adult Ce, in situ reporter) PMID:15338614
- C01F1.6: (larva Ce, in situ reporter) PMID:15338614; (adult Ce, in situ reporter) PMID:15338614
- dpy-7: (L3 larva Ce, RT-PCR) PMID:8670866; (adult Ce, immunohistochemistry) PMID:12686594; 33 more
- ceh-13: (comma embryo Ce, in situ reporter) PMID:11820809; (comma embryo Ce, in situ reporter) PMID:17244357; 39 more
- Y66D12A.7: (larva Ce, in situ reporter) PMID:15338614; (adult Ce, in situ reporter) PMID:15338614
- gpa-2: (Nematoda Life Stage, immunohistochemistry) PMID:15342507; (adult Ce, in situ reporter) PMID:9055081
- tag-290: (adult Ce, in situ reporter) PMID:15338614; (larva Ce, in situ reporter) PMID:15338614
- lin-15B: (L3 larva Ce, in situ reporter) PMID:21177963; (Nematoda Life Stage, in situ reporter) PMID:22901814; 1 more
- gyg-1: (adult hermaphrodite Ce, northern) PMID:3735423; (L1 larva Ce, northern) PMID:3735423; 6 more
- best-24 (Bestrophin homolog 24): (adult Ce, in situ reporter) PMID:15338614; (larva Ce, in situ reporter) PMID:15338614
- ttn-1: (adult Ce, in situ reporter) PMID:15338614; (L2 larva Ce, immunohistochemistry) PMID:12381307; 10 more
- msp-76: (Nematoda Life Stage, immunohistochemistry) PMID:15975936
- dpy-18: (3-fold embryo Ce, in situ reporter) PMID:10880476; (Nematoda Life Stage, immunohistochemistry) PMID:12036960; 6 more
- sma-10: (larva Ce, in situ reporter) PMID:15338614; (Nematoda Life Stage, in situ reporter) PMID:28704415; 1 more
- sre-29: (larva Ce, in situ reporter) PMID:15338614; (adult Ce, in situ reporter) PMID:15338614
- aldo-1: (Nematoda Life Stage, in situ reporter) PMID:27068791; (adult Ce, in situ reporter) PMID:21611156; 4 more
- bca-1: (L2 larva Ce, RT-PCR) PMID:19816790; (embryo Ce, RT-PCR) PMID:19816790; 4 more
- scl-1: (unfertilized egg Ce, RT-PCR) PMID:12620193
- mab-21: (adult Ce, in situ reporter) PMID:15338614; (adult Ce, in situ reporter) PMID:11500979; 6 more
- enu-3.1: (Nematoda Life Stage, in situ reporter) PMID:28694018; (L4 larva Ce, in situ reporter) PMID:21295567; 5 more
- mir-793 (ncRNA): (L1 larva Ce, in situ reporter) PMID:18981266; (fully-elongated embryo Ce, in situ reporter) PMID:18981266; 4 more
- rimb-1: (Nematoda Life Stage, in situ reporter) PMID:31530643
- ect-2: (L3 larva Ce, in situ reporter) PMID:16170304; (Nematoda Life Stage, in situ reporter) PMID:26920220; 9 more
- idpa-3: (Nematoda Life Stage, in situ reporter) PMID:36259463
- acox-1.2: (larva Ce, in situ reporter) PMID:15338614
- mpk-1: (larva Ce, in situ reporter) PMID:15338614; (Nematoda Life Stage, immunohistochemistry) PMID:18073423; 3 more
- mir-58.1: (L3 larva Ce, northern) PMID:12672692; (L2 larva Ce, northern) PMID:12672692; 10 more
- dnj-25: (larva Ce, in situ reporter) PMID:15338614; (adult Ce, in situ reporter) PMID:15338614
- pcs-1: (L4 larva Ce, in situ reporter) PMID:11997343; (L4 larva Ce, in situ reporter) PMID:15489328; 10 more
- pas-1: (Nematoda Life Stage, expression assay) PMID:29540500
- T22C1.6: (Nematoda Life Stage, in situ reporter) PMID:21611156; (larva Ce, in situ reporter) PMID:21611156; 3 more
- ptp-1: (Nematoda Life Stage, in situ reporter) PMID:21611156; (larva Ce, in situ reporter) PMID:11890665; 5 more
- Y62E10A.13: (adult Ce, in situ reporter) PMID:15338614; (larva Ce, in situ reporter) PMID:15338614
- his-48: (adult Ce, RNA in situ) PMID:16854972
- rnr-2: (adult Ce, in situ reporter) PMID:15338614; (larva Ce, in situ reporter) PMID:15338614; 1 more
- cand-1: (Nematoda Life Stage, immunohistochemistry) PMID:20659444
- lon-1 (Protein lon-1;SCP domain-containing protein): (Nematoda Life Stage, in situ reporter) PMID:11867534; (adult Ce, in situ reporter) PMID:11867534; 9 more
- prx-19: (L2 larva Ce, in situ reporter) PMID:11997343; (embryo Ce, in situ reporter) PMID:11997343; 4 more
- mdt-29: (adult Ce, in situ reporter) PMID:11997343
- ZC123.1: (L4 larva Ce, in situ reporter) PMID:11997343; (adult Ce, in situ reporter) PMID:11997343; 3 more
- mai-2: (larva Ce, in situ reporter) PMID:15338614; (Nematoda Life Stage, in situ reporter) PMID:28829773; 1 more
- catp-7: (Nematoda Life Stage, expression assay) PMID:29547664
- parn-1: (Nematoda Life Stage, in situ reporter) PMID:26919432
- nlg-1: (Nematoda Life Stage, in situ reporter) PMID:18255029; (Nematoda Life Stage, in situ reporter) PMID:22859820; 8 more
- vtip-1: (larva Ce, in situ reporter) PMID:15338614; (adult Ce, in situ reporter) PMID:15338614
- tdo-2: (adult Ce, in situ reporter) PMID:15338614; (embryo Ce, in situ reporter) PMID:15338614; 1 more
- pud-1.2: (Nematoda Life Stage, in situ reporter) PMID:23799143; (fully-elongated embryo Ce, in situ reporter) PMID:23799143; 3 more
- pgp-14: (adult Ce, in situ reporter) PMID:15338614; (larva Ce, in situ reporter) PMID:15338614
- sms-5: (Nematoda Life Stage, in situ reporter) PMID:31477732
- sta-1: (larva Ce, in situ reporter) PMID:15338614; (embryo Ce, immunohistochemistry) PMID:16401427; 25 more
- nhr-168: (embryo Ce, in situ reporter) PMID:11997343; (L2 larva Ce, in situ reporter) PMID:11997343; 4 more
- nit-1: (blastula embryo Ce, in situ reporter) PMID:15581881
- cyp-35A5: (larva Ce, in situ reporter) PMID:20929438; (adult Ce, in situ reporter) PMID:20929438
- cdk-5: (Nematoda Life Stage, in situ reporter) PMID:20510931
- eat-6: (Nematoda Life Stage, in situ reporter) PMID:18599311
- unc-78: (2-fold embryo Ce, immunohistochemistry) PMID:12953066; (Nematoda Life Stage, in situ reporter) PMID:16049479; 13 more
- enpp-1: (Nematoda Life Stage, in situ reporter) PMID:35334227
- nmt-1: (larva Ce, in situ reporter) PMID:15338614; (adult Ce, in situ reporter) PMID:15338614
- Y18D10A.23: (adult Ce, in situ reporter) PMID:11997343; (L4 larva Ce, in situ reporter) PMID:11997343; 1 more
- sqv-7: (adult Ce, in situ reporter) PMID:15338614; (larva Ce, in situ reporter) PMID:15338614; 1 more
- rpn-8: (adult Ce, in situ reporter) PMID:15338614; (larva Ce, in situ reporter) PMID:15338614
- kynu-1 (Kynureninase): (Nematoda Life Stage, in situ reporter) PMID:31177094
- T03G6.3: (Nematoda Life Stage, in situ reporter) PMID:21611156; (Nematoda Life Stage, in situ reporter) PMID:20226563; 4 more
- gna-2: (larva Ce, in situ reporter) PMID:15338614; (adult Ce, in situ reporter) PMID:15338614
- srxa-14: (larva Ce, in situ reporter) PMID:15338614; (adult Ce, in situ reporter) PMID:15338614
- F55B11.3: (larva Ce, in situ reporter) PMID:15338614; (adult Ce, in situ reporter) PMID:15338614
- unc-5: (Nematoda Life Stage, in situ reporter) PMID:18776887; (L2-L3 molt Ce, in situ reporter) PMID:19906858; 5 more
- T27A3.5: (Nematoda Life Stage, in situ reporter) PMID:16049479
- lin-53 (putative histone-binding protein lin-53): (all stages Ce, in situ reporter) PMID:9875852; (Nematoda Life Stage, immunohistochemistry) PMID:30425042; 1 more
- gbas-1: (embryo Ce, in situ reporter) PMID:18629017
- lmd-3: (larva Ce, in situ reporter) PMID:15338614; (adult Ce, in situ reporter) PMID:15338614
- F07A11.4: (adult Ce, in situ reporter) PMID:15338614; (larva Ce, in situ reporter) PMID:15338614
- col-40: (L2 larva Ce, RT-PCR) PMID:8299960; (L1 larva Ce, RT-PCR) PMID:8299960; 1 more
- npp-10: (Nematoda Life Stage, in situ reporter) PMID:20335358; (Nematoda Life Stage, immunohistochemistry) PMID:20335358
- sri-28: (larva Ce, in situ reporter) PMID:15338614
- cdk-12: (adult Ce, in situ reporter) PMID:15338614; (Nematoda Life Stage, in situ reporter) PMID:23903194; 1 more
- ceph-41: (Nematoda Life Stage, in situ reporter) PMID:34113804
- sra-2: (adult Ce, in situ reporter) PMID:15338614; (larva Ce, in situ reporter) PMID:15338614
- wdr-31: (Nematoda Life Stage, expression assay) PMID:37208194
- par-2: (Nematoda Life Stage, immunohistochemistry) PMID:11807031; (gastrulating embryo Ce, immunohistochemistry) PMID:8898221; 8 more
- ZK973.1: (embryo Ce, in situ reporter) PMID:11997343; (L2 larva Ce, in situ reporter) PMID:11997343; 1 more
- C29A12.1: (Nematoda Life Stage, in situ reporter) PMID:22901814
- drn-1: (adult Ce, in situ reporter) PMID:15338614; (larva Ce, in situ reporter) PMID:15338614
- gna-1 (Glucosamine 6-phosphate N-acetyltransferase): (adult Ce, in situ reporter) PMID:15338614; (larva Ce, in situ reporter) PMID:15338614
- noca-1: (Nematoda Life Stage, in situ reporter) PMID:26586219; (Nematoda Life Stage, in situ reporter) PMID:30080857; 1 more
- tba-1: (L3 larva Ce, northern) PMID:7742369; (L3 larva Ce, in situ reporter) PMID:7742369; 21 more
- F53B1.2: (adult Ce, in situ reporter) PMID:15338614; (larva Ce, in situ reporter) PMID:15338614
- tre-4 (Trehalase): (adult Ce, in situ reporter) PMID:15338614; (larva Ce, in situ reporter) PMID:15338614
- osm-11: (L1 larva Ce, immunohistochemistry) PMID:18700817; (L4 larva Ce, in situ reporter) PMID:18700817; 14 more
- mif-2 (MIF-like protein mif-2): (L4 larva Ce, RT-PCR) PMID:11707322; (adult Ce, RT-PCR) PMID:11707322; 6 more
- sin-3: (L4 larva Ce, in situ reporter) PMID:17506990; (adult Ce, in situ reporter) PMID:15338614; 5 more
- pudl-2: (Nematoda Life Stage, in situ reporter) PMID:23799143
- gldc-1: (adult Ce, in situ reporter) PMID:15338614; (larva Ce, in situ reporter) PMID:15338614
- glc-2: (all stages Ce, in situ reporter) PMID:9192499
- let-756 (Protein let-756): (Nematoda Life Stage, in situ reporter) PMID:15199049; (Nematoda Life Stage, expression assay) PMID:16487967; 6 more
- uev-1: (adult Ce, in situ reporter) PMID:21179194; (L2 larva Ce, in situ reporter) PMID:21179194; 5 more
- ogr-2: (Nematoda Life Stage, expression assay) PMID:30867196
- lin-56: (L2 larva Ce, immunohistochemistry) PMID:21196525; (embryo Ce, immunohistochemistry) PMID:21196525; 5 more
- rabs-5: (Nematoda Life Stage, in situ reporter) PMID:29572244; (Nematoda Life Stage, in situ reporter) PMID:22901814
- gpd-3: (adult Ce, RNA in situ) PMID:16854972; (L4 larva Ce, RNA in situ) PMID:16854972; 11 more
- aptf-2: (embryo Ce, in situ reporter) PMID:17244357; (Nematoda Life Stage, in situ reporter) PMID:27176626
- mig-23: (adult Ce, in situ reporter) PMID:15338614; (larva Ce, in situ reporter) PMID:15338614
- sre-32: (larva Ce, in situ reporter) PMID:15338614; (adult Ce, in situ reporter) PMID:15338614
- col-15: (dauer larva Ce, expression assay) PMID:2983191; (L4 larva Ce, expression assay) PMID:2983191; 1 more
- crh-1: (L3 larva Ce, in situ reporter) PMID:17244357; (embryo Ce, in situ reporter) PMID:17244357; 7 more
- msd-1: (Nematoda Life Stage, immunohistochemistry) PMID:15975936
- ZK287.1: (adult Ce, in situ reporter) PMID:15338614; (larva Ce, in situ reporter) PMID:15338614
- cyp-29A2: (larva Ce, in situ reporter) PMID:15338614; (adult Ce, in situ reporter) PMID:15338614
- phy-2: (1.5-fold embryo Ce, immunohistochemistry) PMID:12036960; (Nematoda Life Stage, immunohistochemistry) PMID:12036960; 3 more
- nhx-5 (Sodium/hydrogen exchanger): (Nematoda Life Stage, in situ reporter) PMID:12021279
- F10E7.9: (L4 larva Ce, in situ reporter) PMID:11997343; (embryo Ce, in situ reporter) PMID:11997343; 4 more
- osm-5: (Nematoda Life Stage, immunohistochemistry) PMID:11290289; (3-fold embryo Ce, in situ reporter) PMID:11290289; 13 more
- daf-4: (adult Ce, northern) PMID:15254038; (Nematoda Life Stage, in situ reporter) PMID:31071172; 18 more
- arl-1: (Nematoda Life Stage, in situ reporter) PMID:21408209; (adult Ce, in situ reporter) PMID:15338614; 1 more
- pde-3 (Phosphodiesterase;putative 3',5'-cyclic phosphodiesterase pde-3): (larva Ce, in situ reporter) PMID:15338614; (adult Ce, in situ reporter) PMID:15338614
- plin-1: (adult Ce, RNA in situ) PMID:16854972; (Nematoda Life Stage, in situ reporter) PMID:26357594
- flp-15: (Nematoda Life Stage, immunohistochemistry) PMID:12657671
- srbc-52: (adult Ce, in situ reporter) PMID:15338614; (larva Ce, in situ reporter) PMID:15338614
- Y110A7A.9: (larva Ce, in situ reporter) PMID:15338614; (adult Ce, in situ reporter) PMID:15338614
- gon-4: (Nematoda Life Stage, in situ reporter) PMID:11112335
- pdfr-1: (larva Ce, in situ reporter) PMID:15338614; (adult Ce, in situ reporter) PMID:15338614
- idpp-5: (L4 larva Ce, in situ reporter) PMID:11997343; (adult Ce, in situ reporter) PMID:11997343
- vps-20: (Nematoda Life Stage, immunohistochemistry) PMID:26906413
- atg-18: (adult Ce, in situ reporter) PMID:15338614; (larva Ce, in situ reporter) PMID:15338614; 1 more
- glb-18 (Globin domain-containing protein): (adult Ce, in situ reporter) PMID:15338614; (adult Ce, RT-PCR) PMID:17916248; 8 more
- mks-5: (Nematoda Life Stage, in situ reporter) PMID:33005885; (Nematoda Life Stage, in situ reporter) PMID:21689635; 2 more
- grl-27: (adult Ce, in situ reporter) PMID:15338614; (adult Ce, in situ reporter) PMID:17076889; 1 more
- ceh-82: (L3 larva Ce, in situ reporter) PMID:17244357; (L2 larva Ce, in situ reporter) PMID:17244357; 5 more
- nhr-37: (L2 larva Ce, in situ reporter) PMID:17244357; (adult Ce, in situ reporter) PMID:17244357; 4 more
- rips-1: (L3 larva Ce, RNA in situ) PMID:15987632; (L2 larva Ce, RNA in situ) PMID:15987632; 4 more
- vps-32.1: (Nematoda Life Stage, immunohistochemistry) PMID:19432559; (adult Ce, in situ reporter) PMID:15338614; 8 more
- sra-23: (adult Ce, in situ reporter) PMID:15338614; (larva Ce, in situ reporter) PMID:15338614
- H27A22.1: (adult Ce, in situ reporter) PMID:15338614; (larva Ce, in situ reporter) PMID:15338614
- clec-73: (L2 larva Ce, in situ reporter) PMID:11997343; (L4 larva Ce, in situ reporter) PMID:11997343; 3 more
- cdka-1 (Cyclin-dependent kinase 5 activator 1): (Nematoda Life Stage, in situ reporter) PMID:20510931
- nphp-4: (adult Ce, in situ reporter) PMID:15659564; (3-fold embryo Ce, in situ reporter) PMID:15659564; 11 more
- C06A6.2: (embryo Ce, in situ reporter) PMID:11997343
- usip-1: (Nematoda Life Stage, in situ reporter) PMID:25753661
- slcf-2: (embryo Ce, northern) PMID:3735423; (adult hermaphrodite Ce, northern) PMID:3735423
- clec-52: (larva Ce, in situ reporter) PMID:15338614; (adult Ce, in situ reporter) PMID:15338614
- epc-1 (Enhancer of polycomb-like protein): (larva Ce, in situ reporter) PMID:15338614; (adult Ce, in situ reporter) PMID:15338614
- pxn-1: (Nematoda Life Stage, in situ reporter) PMID:25475546; (all stages Ce, in situ reporter) PMID:25475546
- his-4: (larva Ce, in situ reporter) PMID:15338614
- mec-10 (Degenerin mec-10): (Nematoda Life Stage, in situ reporter) PMID:20512132
- mir-257: (embryo Ce, RT-PCR) PMID:23599497; (L1 larva Ce, RT-PCR) PMID:23599497; 4 more
- syp-5: (Nematoda Life Stage, immunohistochemistry) PMID:32211900; (Nematoda Life Stage, immunohistochemistry) PMID:32211899; 2 more
- nhr-228: (L1 larva Ce, in situ reporter) PMID:17244357; (L2 larva Ce, in situ reporter) PMID:17244357; 4 more
- sor-3: (L1 larva Ce, in situ reporter) PMID:17215367; (Nematoda Life Stage, in situ reporter) PMID:17215367; 5 more
- T05G5.5: (Nematoda Life Stage, in situ reporter) PMID:21611156
- msp-63: (Nematoda Life Stage, immunohistochemistry) PMID:15975936
- mir-239.1: (embryo Ce, RT-PCR) PMID:23599497; (L4 larva Ce, northern) PMID:12672692; 10 more
- rpl-31 (Large ribosomal subunit protein eL31): (larva Ce, in situ reporter) PMID:15338614; (adult Ce, in situ reporter) PMID:15338614
- samp-1: (embryo Ce, immunohistochemistry) PMID:25057012; (Nematoda Life Stage, in situ reporter) PMID:16094371; 1 more
- F44A2.5: (Nematoda Life Stage, in situ reporter) PMID:21611156; (3-fold embryo Ce, in situ reporter) PMID:21611156; 8 more
- F53H8.3: (L2 larva Ce, in situ reporter) PMID:11997343; (L1 larva Ce, in situ reporter) PMID:11997343; 1 more
- egg-5: (Nematoda Life Stage, immunohistochemistry) PMID:19879842; (Nematoda Life Stage, immunohistochemistry) PMID:19879147
- nhr-153: (L3 larva Ce, in situ reporter) PMID:20460175; (adult Ce, in situ reporter) PMID:20460175; 12 more
- nep-1: (L4 larva Ce, in situ reporter) PMID:16081104; (adult Ce, in situ reporter) PMID:16081104; 4 more
- flp-18: (Nematoda Life Stage, immunohistochemistry) PMID:12657671; (adult Ce, in situ reporter) PMID:15338614; 1 more
- unc-112: (Nematoda Life Stage, in situ reporter) PMID:10893272; (Nematoda Life Stage, immunohistochemistry) PMID:16055082; 2 more
- F54C9.7: (fully-elongated embryo Ce, in situ reporter) PMID:11997343; (2-fold embryo Ce, in situ reporter) PMID:11997343; 7 more
- inx-10: (L4 larva Ce, in situ reporter) PMID:12064609; (embryo Ce, in situ reporter) PMID:19621339; 7 more
- mir-236: (L1 larva Ce, northern) PMID:12769849; (L1 larva Ce, northern) PMID:12672692; 23 more
- klp-6: (Nematoda Life Stage, in situ reporter) PMID:15753033; (larva Ce, in situ reporter) PMID:15338614; 1 more
- npp-22: (Nematoda Life Stage, in situ reporter) PMID:17676955; (Nematoda Life Stage, immunohistochemistry) PMID:16702233
- mfsd-12: (larva Ce, in situ reporter) PMID:15338614; (adult Ce, in situ reporter) PMID:15338614
- ubc-9: (Nematoda Life Stage, expression assay) PMID:29472245; (all stages Ce, in situ reporter) PMID:24933177
- Y41C4A.11: (L4 larva Ce, in situ reporter) PMID:24569038; (L2 larva Ce, in situ reporter) PMID:24569038; 3 more
- F44B9.5: (L2 larva Ce, in situ reporter) PMID:11997343; (3-fold embryo Ce, in situ reporter) PMID:11997343; 4 more
- T09A5.5: (Nematoda Life Stage, in situ reporter) PMID:21611156
- F41E7.9: (larva Ce, in situ reporter) PMID:15338614; (adult Ce, in situ reporter) PMID:15338614
- cdl-1: (L2 larva Ce, in situ reporter) PMID:11865041; (embryo Ce, in situ reporter) PMID:11865041; 8 more
- mksr-1: (larva Ce, in situ reporter) PMID:15338614; (Nematoda Life Stage, in situ reporter) PMID:19208769; 2 more
- gls-1: (Nematoda Life Stage, immunohistochemistry) PMID:19461891
- chd-3: (Nematoda Life Stage, in situ reporter) PMID:11076750; (embryo Ce, in situ reporter) PMID:21060680; 2 more
- acs-4: (Nematoda Life Stage, in situ reporter) PMID:26121959
- msp-32: (Nematoda Life Stage, immunohistochemistry) PMID:15975936
- scc-3: (embryo Ce, immunohistochemistry) PMID:14499625; (adult hermaphrodite Ce, immunohistochemistry) PMID:14499625; 1 more
- uaf-1: (all stages Ce, northern) PMID:9001248
- djr-1.1: (Nematoda Life Stage, in situ reporter) PMID:22523093; (dauer larva Ce, in situ reporter) PMID:23624124; 2 more
- bli-5: (adult hermaphrodite Ce, in situ reporter) PMID:16500660; (L4 larva Ce, in situ reporter) PMID:16500660; 5 more
- rps-16: (Nematoda Life Stage, in situ reporter) PMID:20149852
- msp-81 (Major Sperm Protein): (Nematoda Life Stage, immunohistochemistry) PMID:15975936
- nhr-67: (adult Ce, in situ reporter) PMID:17244357; (adult Ce, in situ reporter) PMID:19641012; 27 more
- W03F8.6: (adult Ce, in situ reporter) PMID:11997343
- lep-2: (Nematoda Life Stage, in situ reporter) PMID:26811380
- bgnt-1.1: (Nematoda Life Stage, in situ reporter) PMID:27508411
- qua-1: (embryo Ce, in situ reporter) PMID:16122351; (L4 larva Ce, in situ reporter) PMID:16502424; 12 more
- cst-1: (Nematoda Life Stage, in situ reporter) PMID:28011581
- bgal-1: (larva Ce, in situ reporter) PMID:15338614; (adult Ce, in situ reporter) PMID:15338614
- sdpn-1: (L2 larva Ce, in situ reporter) PMID:11997343; (Nematoda Life Stage, in situ reporter) PMID:27630264; 5 more
- gcna-1: (Nematoda Life Stage, expression assay) PMID:31839537; (proliferating embryo Ce, in situ reporter) PMID:30914427
- lgc-35: (Nematoda Life Stage, in situ reporter) PMID:25673867
- lap-1: (all stages Ce, western) PMID:11295176; (Nematoda Life Stage, in situ reporter) PMID:11295176; 2 more
- mir-261: (embryo Ce, RT-PCR) PMID:23599497; (L1 larva Ce, RT-PCR) PMID:23599497; 4 more
- ccpp-6: (larva Ce, in situ reporter) PMID:15338614; (adult Ce, in situ reporter) PMID:15338614
- tam-1: (Nematoda Life Stage, immunohistochemistry) PMID:10580003; (Nematoda Life Stage, in situ reporter) PMID:16049479; 1 more
- nkb-1: (Nematoda Life Stage, in situ reporter) PMID:18599311; (all stages Ce, in situ reporter) PMID:24098140
- gly-1: (adult Ce, in situ reporter) PMID:11744632
- ztf-1: (L2 larva Ce, in situ reporter) PMID:16777607; (L1 larva Ce, in situ reporter) PMID:16777607; 4 more
- fust-1: (Nematoda Life Stage, expression assay) PMID:34740247; (adult Ce, in situ reporter) PMID:15338614; 3 more
- wah-1: (Nematoda Life Stage, in situ reporter) PMID:12446902
- srz-74: (larva Ce, in situ reporter) PMID:15338614; (adult Ce, in situ reporter) PMID:15338614
- sdc-1: (Nematoda Life Stage, immunohistochemistry) PMID:11937488; (all stages Ce, northern) PMID:2027384
- F53A9.8: (larva Ce, in situ reporter) PMID:15338614; (adult Ce, in situ reporter) PMID:15338614
- xol-1: (enclosing embryo Ce, in situ reporter) PMID:7813020; (bean embryo Ce, in situ reporter) PMID:7813020; 4 more
- mir-57: (L2 larva Ce, RT-PCR) PMID:23599497; (adult Ce, RT-PCR) PMID:23599497; 23 more
- sre-23: (adult Ce, in situ reporter) PMID:15338614
- puf-3: (adult Ce, RNA in situ) PMID:16854972
- fzy-1: (Nematoda Life Stage, in situ reporter) PMID:28698300; (Nematoda Life Stage, immunohistochemistry) PMID:12498686; 2 more
- sre-25: (larva Ce, in situ reporter) PMID:15338614
- amt-3: (adult Ce, in situ reporter) PMID:15338614; (larva Ce, in situ reporter) PMID:15338614
- pcyt-1: (adult Ce, in situ reporter) PMID:15338614; (larva Ce, in situ reporter) PMID:15338614
- kbp-3 (Kinetochore-binding protein 3): (Nematoda Life Stage, immunohistochemistry) PMID:15371340; (Nematoda Life Stage, in situ reporter) PMID:15371340
- sre-12: (larva Ce, in situ reporter) PMID:15338614; (adult Ce, in situ reporter) PMID:15338614
- emb-5: (adult Ce, in situ reporter) PMID:15338614; (all stages Ce, northern) PMID:8391108; 1 more
- wdr-62: (Nematoda Life Stage, expression assay) PMID:34242576
- cgt-3: (larva Ce, in situ reporter) PMID:15338614; (adult Ce, in situ reporter) PMID:15338614
- sel-1: (L2 larva Ce, immunohistochemistry) PMID:9043078; (L1 larva Ce, immunohistochemistry) PMID:9043078; 4 more
- clik-1: (Nematoda Life Stage, expression assay) PMID:37792405
- asfl-1: (L1 larva Ce, RT-PCR) PMID:19233156; (larva Ce, in situ reporter) PMID:15338614; 5 more
- cey-4: (Nematoda Life Stage, immunohistochemistry) PMID:25378320
- F10E9.11: (larva Ce, in situ reporter) PMID:15338614; (adult Ce, in situ reporter) PMID:15338614
- Y43C5A.3: (adult Ce, in situ reporter) PMID:24569038; (L4 larva Ce, in situ reporter) PMID:24569038; 2 more
- ajm-1: (Nematoda Life Stage, in situ reporter) PMID:15151982; (L3 larva Ce, in situ reporter) PMID:11997343; 14 more
- acs-13 (Long-chain-fatty-acid--CoA ligase): (Nematoda Life Stage, in situ reporter) PMID:31769755; (adult Ce, in situ reporter) PMID:15338614; 2 more
- srxa-8: (larva Ce, in situ reporter) PMID:15338614; (adult Ce, in situ reporter) PMID:15338614
- pif-1: (adult Ce, in situ reporter) PMID:15338614; (larva Ce, in situ reporter) PMID:15338614
- pha-4: (2-fold embryo Ce, RNA in situ) PMID:8812130; (embryo Ce, immunohistochemistry) PMID:9649499; 29 more
- sro-1: (adult Ce, in situ reporter) PMID:7585938
- hex-3: (adult Ce, in situ reporter) PMID:17636254; (embryo Ce, in situ reporter) PMID:17636254; 4 more
- vab-7 (Homeobox protein vab-7): (L1 larva Ce, in situ reporter) PMID:8654927; (L1 larva Ce, in situ reporter) PMID:17244357; 21 more
- ham-2: (L1 larva Ce, immunohistochemistry) PMID:10049362; (L2 larva Ce, immunohistochemistry) PMID:10049362; 4 more
- thoc-2: (Nematoda Life Stage, in situ reporter) PMID:30146163
- mrp-5: (L4 larva Ce, in situ reporter) PMID:11997343; (Nematoda Life Stage, in situ reporter) PMID:11997343; 7 more
- cwc-15: (larva Ce, in situ reporter) PMID:15338614; (larva Ce, in situ reporter) PMID:21611156; 3 more
- dna-2: (comma embryo Ce, immunohistochemistry) PMID:12661765; (bean embryo Ce, immunohistochemistry) PMID:12661765; 8 more
- far-1: (adult hermaphrodite Ce, expression assay) PMID:12502713; (adult Ce, expression assay) PMID:12502713; 5 more
- zip-10: (adult Ce, in situ reporter) PMID:17244357; (adult Ce, in situ reporter) PMID:17397820; 9 more
- K12B6.4: (embryo Ce, in situ reporter) PMID:11997343; (adult Ce, in situ reporter) PMID:11997343; 4 more
- mau-8: (Nematoda Life Stage, immunohistochemistry) PMID:16580661
- wht-1: (adult Ce, in situ reporter) PMID:15338614; (larva Ce, in situ reporter) PMID:15338614
- Y82E9BR.3: (Nematoda Life Stage, in situ reporter) PMID:30287841
- emb-8: (Nematoda Life Stage, in situ reporter) PMID:28760992
- bpnt-1: (larva Ce, in situ reporter) PMID:15338614; (Nematoda Life Stage, in situ reporter) PMID:16049479; 1 more
- mxl-3: (Nematoda Life Stage, in situ reporter) PMID:23604316
- rskd-1: (L3 larva Ce, in situ reporter) PMID:11997343; (L4 larva Ce, in situ reporter) PMID:11997343; 4 more
- sma-1: (adult Ce, in situ reporter) PMID:16458514; (Nematoda Life Stage, expression assay) PMID:34242576; 8 more
- Y71F9AL.9: (larva Ce, in situ reporter) PMID:15338614; (adult Ce, in situ reporter) PMID:15338614
- sre-1 (Serpentine receptor class epsilon-1): (adult Ce, in situ reporter) PMID:7585938
- nhr-46: (all stages Ce, in situ reporter) PMID:23586691
- mir-785: (L3 larva Ce, in situ reporter) PMID:18981266; (adult Ce, in situ reporter) PMID:18981266; 3 more
- cri-2: (Nematoda Life Stage, in situ reporter) PMID:30992386; (larva Ce, in situ reporter) PMID:15338614; 1 more
- cep-1: (enclosing embryo Ce, in situ reporter) PMID:11557844; (gastrulating embryo Ce, in situ reporter) PMID:11557844; 11 more
- rbpl-1: (Nematoda Life Stage, in situ reporter) PMID:23536819
- enri-2: (Nematoda Life Stage, expression assay) PMID:32348780; (embryo Ce, expression assay) PMID:32348780
- spe-36: (Nematoda Life Stage, expression assay) PMID:37453426
- C29F7.3 (UMP-CMP kinase 1): (adult Ce, in situ reporter) PMID:11997343
- pfd-3: (Nematoda Life Stage, in situ reporter) PMID:18062952; (blastula embryo Ce, RNA in situ) PMID:12579260
- znf-622: (Nematoda Life Stage, in situ reporter) PMID:22901814
- top-3B: (adult Ce, in situ reporter) PMID:15338614; (larva Ce, in situ reporter) PMID:15338614
- K11C4.2: (larva Ce, in situ reporter) PMID:15338614; (adult Ce, in situ reporter) PMID:15338614
- vha-16: (larva Ce, in situ reporter) PMID:15338614; (adult Ce, in situ reporter) PMID:15338614
- anoh-2: (adult Ce, in situ reporter) PMID:15338614; (larva Ce, in situ reporter) PMID:15338614
- sre-22: (adult Ce, in situ reporter) PMID:15338614; (larva Ce, in situ reporter) PMID:15338614
- msp-10: (Nematoda Life Stage, immunohistochemistry) PMID:15975936
- pcca-1 (Propionyl-CoA carboxylase alpha chain, mitochondrial): (adult Ce, in situ reporter) PMID:15338614; (larva Ce, in situ reporter) PMID:15338614
- cdk-11.1: (Nematoda Life Stage, in situ reporter) PMID:29886128
- F56C9.10: (larva Ce, in situ reporter) PMID:15338614; (adult Ce, in situ reporter) PMID:15338614
- hex-5: (L2 larva Ce, in situ reporter) PMID:17636254; (adult Ce, in situ reporter) PMID:17636254; 4 more
- icd-2: (Nematoda Life Stage, in situ reporter) PMID:25126725
- grl-7: (L1 larva Ce, in situ reporter) PMID:17076889; (embryo Ce, in situ reporter) PMID:17076889; 7 more
- him-4: (Nematoda Life Stage, in situ reporter) PMID:25443298; (Nematoda Life Stage, in situ reporter) PMID:21215633; 10 more
- egl-44: (all stages Ce, in situ reporter) PMID:11274062; (all stages Ce, in situ reporter) PMID:23586691; 2 more
- cwp-5: (Nematoda Life Stage, in situ reporter) PMID:20223935
- lit-1: (Nematoda Life Stage, in situ reporter) PMID:15066285; (Nematoda Life Stage, in situ reporter) PMID:20624379; 10 more
- tsg-101: (larva Ce, in situ reporter) PMID:15338614; (adult Ce, in situ reporter) PMID:15338614
- dlc-1: (Nematoda Life Stage, in situ reporter) PMID:31624276; (Nematoda Life Stage, in situ reporter) PMID:28406181; 6 more

Structure: C. elegans anatomical entity
An anatomical entity of the nematode Caenorhabditis elegans.
Identifier: WBbt:0000100
Child terms with annotated genes: Cell (4923); Functional system (5725); Anatomy (5205); Nucleus (8)
